Gene set: CTC1
Species: Homo sapiens
Database: Harmonizome dataset Pathway Commons Protein-Protein Interactions
Description: CTS telomere maintenance complex component 1. This gene encodes a component of the CST complex. This complex plays an essential role in protecting telomeres from degradation. This protein also forms a heterodimer with the CST complex subunit STN1 to form the enzyme alpha accessory factor. This enzyme regulates DNA replication. Mutations in this gene are the cause of cerebroretinal microangiopathy with calcifications and cysts. Alternate splicing results in both coding and non-coding variants. [provided by RefSeq, Mar 2012] (NCBI Entrez Gene Database, 80169)
Link: http://www.ncbi.nlm.nih.gov/gene/80169
Set type: interacting protein
Association: protein-protein associations from low-throughput or high-throughput protein-protein interaction data
Measurement: association by data aggregation

Genes (6):
TPP1, POT1, TEN1, STN1, UBC, NUP88
